Organism: Homo sapiens
Source: Enrichr library BioPlanet 2019
Set type: genes taking part in a curated pathway
Resource: https://tripod.nih.gov/bioplanet/

Genes (10):
MYOD1 CAMK2B MEF2C MEF2D BORCS8-MEF2B CAMK1G HDAC9 MEF2A YWHAH CAMK1

Set: Signal-dependent regulation of myogenesis by corepressor MITR
